Cognitive Changes
Homo sapiens, Harmonizome dataset DisGeNET Gene-Phenotype Associations

Link: https://www.disgenet.org/browser/0/1/0/C1392786
Set type: phenotype
Association: gene-phenotype associations curated from genetic association studies
Measurement: genetic association by data aggregation from genome-wide association and other genetic association studies

Genes (49):
ACE, AGTR1, AKAP6, APOC3, APOE, APP, ATM, BDNF, C9orf72, CDKN1A, CETP, CHI3L1, CHMP2B, COMT, CRP, CTNND2, DISC1, FTO, GNAQ, GRN, HSD11B1, HTR2A, IGF1, IGF2, IGFALS,
IGFBP2, IRS1, KL, LIFR, LRP2, MAPT, MOG, MTHFR, MTOR, NEFL, NPPA, NRG3, PLXNA2, PNPLA6, SLC33A1, SMUG1, SOD1, SORL1, SORT1, SPAST, TOMM40, VDR, WASF3, WRN
